monoatomic cation channel activity
Gallus gallus, Gene Ontology annotations

Enables the energy-independent facilitated diffusion of a monoatomic cation through a transmembrane aqueous pore or channel.

Identifier: GO:0005261
Synonyms: cation diffusion facilitator activity
Parent terms: is a monoatomic ion channel activity; is a monoatomic cation transmembrane transporter activity
Child terms with annotated genes: calcium channel activity (98); potassium channel activity (106); sodium channel activity (44); proton channel activity (24); voltage-gated monoatomic cation channel activity (120); temperature-gated cation channel activity (1); ligand-gated monoatomic cation channel activity (98); mechanosensitive monoatomic cation channel activity (6); osmolarity-sensing monoatomic cation channel activity (3)
Aspect: molecular function
Evidence codes: IBA biological aspect of ancestor; IEA electronic annotation; ISS sequence or structural similarity

Genes annotated directly (4):
- PKD2L1 (polycystin 2 like 1, transient receptor potential cation channel): contributes to, IEA | enables, IEA
- TRPV4 (transient receptor potential cation channel subfamily V member 4): enables, ISS; IEA
- PKD1 (polycystin 1, transient receptor potential channel interacting): contributes to, IBA | enables, IEA
- NALCN (sodium leak channel, non-selective): enables, IEA; IBA

Genes annotated directly: enables, IBA (5):
CALHM1, CALHM3, CALHM4, CALHM6, UNC80

Genes annotated directly: enables, IEA (24):
- A0A8V0YTN5
- GRIN2A (glutamate ionotropic receptor NMDA type subunit 2A)
- GRIN2C (glutamate ionotropic receptor NMDA type subunit 2C)
- KCNJ12 (Potassium inwardly rectifying channel subfamily J member 12)
- KCNJ4 (Potassium inwardly rectifying channel subfamily J member 4)
- LOC395944 (voltage-gated sodium channel SNS)
- MCOLN1 (mucolipin 1)
- MCOLN2 (mucolipin 2)
- MCOLN3 (mucolipin 3)
- SCN11A (sodium voltage-gated channel alpha subunit 11)
- SCN1A (sodium voltage-gated channel alpha subunit 1)
- SCN2A (sodium voltage-gated channel alpha subunit 2)
- SCN3A (sodium voltage-gated channel alpha subunit 3)
- SCN4A (sodium voltage-gated channel alpha subunit 4)
- SCN5A (sodium voltage-gated channel alpha subunit 5)
- SCN8A (sodium voltage-gated channel alpha subunit 8)
- SCN9A (sodium voltage-gated channel alpha subunit 9)
- TRPC3 (transient receptor potential cation channel subfamily C member 3)
- TRPC4 (transient receptor potential cation channel subfamily C member 4)
- TRPC6 (transient receptor potential cation channel subfamily C member 6)
- TRPC7 (transient receptor potential cation channel subfamily C member 7)
- TRPM2 (transient receptor potential cation channel subfamily M member 2)
- TRPV2 (transient receptor potential cation channel subfamily V member 2)
- TRPV3 (transient receptor potential cation channel subfamily V member 3)

Further genes annotated to more specific terms (253):
A0A8V0Y8D1, A0A8V0YJ84, A0A8V0YMA3, A0A8V0YTP2, A0A8V0ZJZ3, A0A8V0ZVR1, A0A8V1A1B4, A0A8V1A2M7, ABCC8, ANO1, ANO10, ANO6, ANO9, ANXA1, ANXA10, ANXA11, ANXA13, ANXA2, ANXA4, ANXA5, ANXA6, ANXA7, ANXA8L1, AQP1, ASIC1,
ASIC1L, ASIC2, ASIC4, ASIC5, ATP5B, ATP5C1, ATP5D, ATP5E, ATP5F1AW, ATP5F1AZ, ATP5G1, ATP5H, ATP5J2, ATP5L, ATP5O, ATP5PB, BNIP1, CACHD1, CACNA1A, CACNA1B, CACNA1C, CACNA1D, CACNA1E, CACNA1F, CACNA1G,
CACNA1H, CACNA1I, CACNA1S, CACNA2D1, CACNA2D2, CACNA2D3, CACNB1, CACNB2, CACNB4, CACNG1, CACNG2, CACNG3, CACNG4, CATSPER4, CHRNA1, CHRNA10, CHRNA2, CHRNA3, CHRNA4, CHRNA5, CHRNA6, CHRNA7, CHRNA8, CHRNA9, CHRNB1,
CHRNB2, CHRNB3, CHRNB4, CHRND, CHRNG, CNGA1, CNGA2, CNGA3, CNGA4, FAIM2, GHITM, GRIK1, GRIK3, GRIK4, GRIN1, GRIN2B, GRIN3A, GRIN3B, GRM7, HCN1, HCN2, HCN3, HCN4, HTR3A, HVCN1,
ITPR1, ITPR2, ITPR3, KCNA1, KCNA10, KCNA2, KCNA3, KCNA4, KCNA6, KCNAB1, KCNAB2, KCNB1, KCNB2, KCNC1, KCNC2, KCNC4, KCND2, KCND3, KCNE1, KCNE2, KCNE3, KCNE4, KCNE5, KCNF1, KCNG1,
KCNG2, KCNG3, KCNG4, KCNH1, KCNH2, KCNH5, KCNH6, KCNH7, KCNH8, KCNIP2, KCNJ1, KCNJ11, KCNJ13, KCNJ15, KCNJ16, KCNJ2, KCNJ3, KCNJ5, KCNJ6, KCNJ8, KCNK10, KCNK12, KCNK13, KCNK15, KCNK16,
KCNK17, KCNK18, KCNK2, KCNK3, KCNK4, KCNK5, KCNK7, KCNK9, KCNMA1, KCNMB1, KCNMB2, KCNMB4, KCNN1, KCNN2, KCNN3, KCNQ1, KCNQ2, KCNQ3, KCNQ4, KCNQ5, KCNS1, KCNS2, KCNS3, KCNT1, KCNT2,
KCNU1, KCNV1, KCNV2, LOC101748756, LOC107050029, LOC107055327, LOC428244, LOC429785, LRRC26, LRRC52, LRRC55, MCU, MT-ATP6, MTNAP1, NCS1, NOX5, ORAI1, ORAI2, OTOP1, OTOP2, OTOP3, P2RX1, P2RX2, P2RX3, P2RX4,
P2RX5, P2RX6, P2RX7, PANX1, PANX3, PIEZO1, PIEZO2, PKD1L2, PKD2L2, PKDREJ, PSEN1, RYR2, RYR3, SCN4B, SCNN1A, SCNN1B, SCNN1D, SCNN1G, SEC61A1, SLC24A1, SLC24A2, SLC24A3, SLC24A4, SLC24A5, SLC4A11,
SLC7A11, SNAP25, STIM2, TMBIM1, TMBIM4, TMBIM6, TMC1, TMC2, TMCO1, TMEM173, TMEM175, TMEM37, TMEM38A, TMEM38B, TMEM43, TMEM63A, TMEM63B, TMEM63C, TPCN2, TPCN3, TRPA1, TRPC1, TRPC5, TRPM1, TRPM3,
TRPM5, TRPV1, TRPV6
